# detection of cold stimulus involved in thermoception

Organism: Canis lupus familiaris
Source: Gene Ontology annotations
Aspect: biological process
Evidence codes: IEA electronic annotation

The series of events in which a cold stimulus is received and converted into a molecular signal as part of thermoception.

Genes annotated directly (1):
- GRIK2 (glutamate ionotropic receptor kainate type subunit 2): involved in, IEA

Identifier: GO:0120169
Synonyms: sensory detection of cold stimulus during thermoception; sensory transduction of cold stimulus during thermoception; thermoception, sensory detection of cold stimulus; thermoception, sensory transduction of cold stimulus
Parent terms: is a detection of temperature stimulus involved in thermoception; part of sensory perception of cold stimulus
